Organism: Xenopus tropicalis
Source: Xenbase phenotype annotations

Genes whose perturbation gives this phenotype (1):
- ctnnd1 (catenin delta 1): CRISPR PMID:32196547

Phenotype: decreased size of the craniofacial skeleton
An abnormal reduction in the size of the craniofacial skeleton.
Identifier: XPO:0128363
Synonyms: abnormally small craniofacial skeleton
